nuclear matrix
Xenopus tropicalis, Gene Ontology annotations

A dynamic, proteinaceous framework within the nucleus of eukaryotic cells, composed of proteins and RNA, that provides structural support for chromatin organization, gene regulation, and nuclear processes.

Identifier: GO:0016363
Synonyms: nucleoskeleton
Parent terms: is a cellular anatomical structure; part of nuclear lumen
Aspect: cellular component
Evidence codes: IBA biological aspect of ancestor; IEA electronic annotation; ISS sequence or structural similarity

Genes annotated directly (4):
- znf703 (zinc finger protein 703): located in, ISS
- akap8l (A-kinase anchoring protein 8 like): is active in, IBA
- akap8 (A-kinase anchoring protein 8): is active in, IBA
- xpot (exportin, tRNA): is active in, IBA

Genes annotated directly: located in, IEA (18):
maea, alox5, gmcl1, cfl2, fign, ercc8, prpf40a, dgkq, tenm1, krt8, hnrnpu, prpf40b, hat1, lmna, cfl1, fignl2, ogg1, tgfb1i1
